Organism: Homo sapiens
Source: GeneSigDB
Tissue: Brain
Study organism: Human
Platform: affy_HG-U95A
Source paper: PMID 14997935, Table11

Genes (27):
- ABCC8 (ATP binding cassette subfamily C member 8)
- ANK3 (ankyrin 3)
- BAX (BCL2 associated X, apoptosis regulator)
- CDHR1 (cadherin related family member 1)
- CHGB (chromogranin B)
- DGCR6L (DiGeorge syndrome critical region gene 6 like)
- EEIG1 (estrogen-induced osteoclastogenesis regulator 1)
- GPR3 (G protein-coupled receptor 3)
- GRM5 (glutamate metabotropic receptor 5)
- HCN2 (hyperpolarization activated cyclic nucleotide gated potassium and sodium channel 2)
- INA (internexin neuronal intermediate filament protein alpha)
- KCNAB1 (potassium voltage-gated channel subfamily A regulatory beta subunit 1)
- KCNQ2 (potassium voltage-gated channel subfamily Q member 2)
- L1CAM (L1 cell adhesion molecule)
- MBOAT7 (membrane bound acylglycerophosphatidylinositol O-acyltransferase MBOAT7)
- MSX2 (msh homeobox 2)
- MYH7 (myosin heavy chain 7)
- MYT1L (myelin transcription factor 1 like)
- OLFM1 (olfactomedin 1)
- PSD (pleckstrin and Sec7 domain containing)
- RGS7 (regulator of G protein signaling 7)
- RIMS2 (regulating synaptic membrane exocytosis 2)
- RP11-403C10.2
- SH3GL3 (SH3 domain containing GRB2 like 3, endophilin A3)
- SNAP91 (synaptosome associated protein 91)
- SNCB (synuclein beta)
- TUBB4A (tubulin beta 4A class IVa)

Signature: Brain_Mukasa04_29genes
Table 1. Highly expressed genes in oligodendroglioma with 1pLOH. *The genes examined by qPCR **Expression level of each gene was demonstrated as Mean ñ S.E.M in each subgroup.
